# RP11-527N22.2

Organism: Homo sapiens
Source: miEAA, NPInter mature

microRNAs (11):
- hsa-miR-106a-3p
- hsa-miR-149-3p
- hsa-miR-219a-5p
- hsa-miR-22-3p
- hsa-miR-3064-3p
- hsa-miR-379-3p
- hsa-miR-452-3p
- hsa-miR-493-5p
- hsa-miR-520d-5p
- hsa-miR-532-3p
- hsa-miR-6504-3p
